Organism: Mus musculus
Source: miEAA, GO Annotations indirect mature

microRNAs (61):
mmu-miR-103-3p, mmu-miR-124-5p, mmu-miR-125b-5p, mmu-miR-128-3p, mmu-miR-137-3p, mmu-miR-144-3p, mmu-miR-148a-3p, mmu-miR-149-5p, mmu-miR-152-3p, mmu-miR-15a-5p, mmu-miR-17-5p, mmu-miR-1894-5p, mmu-miR-18a-5p, mmu-miR-19a-3p, mmu-miR-19b-3p, mmu-miR-205-5p, mmu-miR-20a-5p, mmu-miR-214-3p, mmu-miR-216a-5p, mmu-miR-217-5p, mmu-miR-21a-5p, mmu-miR-223-3p, mmu-miR-23a-5p, mmu-miR-24-3p, mmu-miR-26a-5p,
mmu-miR-26b-5p, mmu-miR-301a-3p, mmu-miR-301b-3p, mmu-miR-324-5p, mmu-miR-326-3p, mmu-miR-335-3p, mmu-miR-344d-3p, mmu-miR-344e-3p, mmu-miR-3473a, mmu-miR-3473c, mmu-miR-34b-5p, mmu-miR-365-3p, mmu-miR-369-3p, mmu-miR-374b-5p, mmu-miR-410-3p, mmu-miR-466d-5p, mmu-miR-466f-5p, mmu-miR-466h-5p, mmu-miR-466i-5p, mmu-miR-466j, mmu-miR-466k, mmu-miR-466l-5p, mmu-miR-466m-5p, mmu-miR-466n-5p, mmu-miR-466q,
mmu-miR-486a-5p, mmu-miR-494-3p, mmu-miR-499-5p, mmu-miR-541-5p, mmu-miR-568, mmu-miR-669m-5p, mmu-miR-687, mmu-miR-692, mmu-miR-696, mmu-miR-758-3p, mmu-miR-9-5p

microRNA set: forebrain morphogenesis (GO:0048853)
